# GOBP_PHOSPHATE_ION_TRANSMEMBRANE_TRANSPORT

Organism: Homo sapiens
Source: MSigDB 2026.2.Hs, GO biological process

phosphate ion transmembrane transport

Members (16):
- ANKH (ANKH inorganic pyrophosphate transport regulator)
- CLDN3 (claudin 3)
- SLC17A1 (solute carrier family 17 member 1)
- SLC17A7 (solute carrier family 17 member 7)
- SLC20A1 (solute carrier family 20 member 1)
- SLC20A2 (solute carrier family 20 member 2)
- SLC25A10 (solute carrier family 25 member 10)
- SLC25A3 (solute carrier family 25 member 3)
- SLC34A1 (solute carrier family 34 member 1)
- SLC34A2 (solute carrier family 34 member 2)
- SLC34A3 (solute carrier family 34 member 3)
- SLC37A1 (solute carrier family 37 member 1)
- SLC37A2 (solute carrier family 37 member 2)
- SLC37A4 (solute carrier family 37 member 4)
- VDR (vitamin D receptor)
- XPR1 (xenotropic and polytropic retrovirus receptor 1)

Exact source: GO:0035435
